Organism: Schizosaccharomyces pombe
Source: PomBase single-locus phenotype annotations

Genes whose perturbation gives this phenotype (8):
- dfp1 (Hsk1-Dfp1 kinase complex regulatory subunit Dfp1): dfp1delta (deletion, microscopy) PMID:10411894
- mpg1 (mannose-1-phosphate guanyltransferase Mpg1): mpg1delta (deletion, microscopy) PMID:16049679
- pyr1 (pyruvate carboxylase Pyr1): pyr1delta (deletion, microscopy) PMID:23697806
- sad1 (protein Sad1): sad1delta (deletion, microscopy) PMID:7744953
- SPOM_SPBC609.01 (Dis3-like exonuclease family protein): SPBC609.01delta (deletion, microscopy) PMID:23697806
- tda1 (threonine ammonia-lyase): tda1delta (deletion, microscopy) PMID:23697806
- tim22 (TIM22 inner membrane protein import complex subunit Tim22): tim22delta (deletion, microscopy) PMID:23697806
- utp6 (U3 snoRNP-associated protein Utp6): utp6delta (deletion, microscopy) PMID:23697806

Phenotype: inviable after spore germination, single cell division, normal cell morphology
A phenotype in which a spore germinates to produce a cell of normal morphology (i.e. size, shape, and structure) that undergoes a single round of cell division, and then dies.
Identifier: FYPO:0000320
Synonyms: inviable following spore germination, single cell division, normal cell morphology; inviable germinated spore, single cell division, normal cell morphology; lethal after spore germination, single cell division, normal cell morphology
Parent terms: is a inviable vegetative cell with normal cell morphology; is a inviable after spore germination, single cell division
